Pyruvate Carboxylase Deficiency Disease
Homo sapiens, Harmonizome dataset DisGeNET Gene-Disease Associations

OMIM mapping confirmed by DO. [SN]. (Human Disease Ontology, DOID_3651)

Link: https://www.disgenet.org/browser/0/1/0/C0034341
Set type: disease
Association: gene-disease associations curated from genetic association studies
Measurement: genetic association by data aggregation from genome-wide association and other genetic association studies

Genes (13):
- APC (APC regulator of Wnt signaling pathway)
- ATXN3 (ataxin 3)
- CA5A (carbonic anhydrase 5A)
- F2 (coagulation factor II, thrombin)
- F5 (coagulation factor V)
- OGDH (oxoglutarate dehydrogenase)
- PC (pyruvate carboxylase)
- PROC (protein C, inactivator of coagulation factors Va and VIIIa)
- PROS1 (protein S)
- SERPINC1 (serpin family C member 1)
- SERPIND1 (serpin family D member 1)
- SERPINE1 (serpin family E member 1)
- SLC25A10 (solute carrier family 25 member 10)
